# Kuru

Organism: Homo sapiens
Source: Enrichr library Rare Diseases GeneRIF ARCHS4 Predictions
Set type: genes associated with a disease
Resource: https://www.ncbi.nlm.nih.gov/gene/about-generif

Genes (200):
CMYA5, CYP2J2, MMRN2, TLR8, GBA3, TCAP, NR1H4, TNFRSF1B, ADH1B, WI2-1896O14.1, HLA-A, CYP4F2, SEC14L1, GUCA2A, DPEP1, PRAP1, GLT1D1, TNS1, ARHGAP31, AOC1, PNPLA2, ENPEP, CD274, ACSL1, FZD4,
FCGRT, CYP2C18, CDHR2, MYOM1, ASB2, PGM1, KAT2B, ZBTB47, ACADVL, ESRRA, KHK, XPNPEP2, FYCO1, MEP1A, GPT, SSH2, FOXO4, SLC28A1, SCN4A, SEMA3G, C10orf71, XIRP2, C1orf115, SOWAHA, ANXA11,
OTC, ITM2B, EHBP1L1, CPO, STYXL2, WDTC1, MFN2, SLC10A2, PRKACA, PFKFB3, TMBIM1, GASK1B, TGFBR2, PPP1R1A, PADI2, MYO1A, SYNPO, PFKFB1, CD93, MTARC2, CIDEC, CAB39, ARAP1, ANPEP, ACACB,
SELENOP, TRARG1, TLN1, AGPAT3, NADK, ITPK1, MYOM2, ACADS, RNF19B, GPD1, TMEM37, SHISA4, CLIC5, CCDC69, MOGAT2, STBD1, PICALM, OGDH, PLB1, PDGFB, GNA11, NCF2, ALDH2, TXLNB, ROBO4,
PCK1, CLRN3, VWF, G0S2, AQP1, TNS2, TMEM127, RHOQ, CRAT, IGF2R, SLC13A2, PRKCD, BCL3, TEP1, ACO2, ACE2, BTNL3, TNIP1, OPTN, MEP1B, MGLL, TIE1, CYP4F12, SORBS1, AQP7,
LDHD, FXYD1, SLC23A1, ZER1, RXRA, GBP2, ACVRL1, SLC6A19, LIPE, IQSEC1, ADIPOQ, SI, BCL6, CASP5, NR1I2, RNF149, FHL1, CREB3L3, TPRG1L, RETSAT, DCAF6, KIF1C, CES2, KCNIP2, TAP1,
CDHR5, PDE4DIP, CLCA1, PLIN1, ITGA7, BTNL8, MCAM, SECTM1, H6PD, PALMD, PECAM1, SLC5A1, GIMAP8, GPIHBP1, ABLIM3, ALDOB, CALCOCO1, SLC46A3, SLC7A9, ARHGEF15, APOL6, MGAM, IL13RA1, SIRPA, PLIN4,
PLXND1, SVIL, CAMTA2, HCK, ACOX1, LRP10, NUCB1, CHRDL1, HJV, AGPAT2, FURIN, PTPRB, GSN, ADIRF, ECM2, CDH5, MME, TMIGD1, ACSL5, DGAT1, KLF9, LMOD2, MTTP, HSPB6, NIBAN1
